Disease: Leishmaniasis, Visceral
Species: Homo sapiens
Database: DisGeNET, curated associations
UMLS: C0023290
Class: Disease or Syndrome

Associated genes (13):
- IFNG (interferon gamma): score 0.40; CTD; 2 papers
- IL10 (interleukin 10): score 0.40; CTD; 3 papers
- TNF (tumor necrosis factor): score 0.40; CTD; 2 papers
- SLC11A1 (solute carrier family 11 member 1): score 0.37; CTD; 1 papers
- HLA-DRB1 (major histocompatibility complex, class II, DR beta 1): score 0.33; CTD; 1 papers
- IL1B (interleukin 1 beta): score 0.33; CTD; 1 papers
- HMOX1 (heme oxygenase 1): score 0.32; CTD; 1 papers
- IL6 (interleukin 6): score 0.32; CTD; 3 papers
- CSF2 (colony stimulating factor 2): score 0.31; CTD; 1 papers
- HLA-DQA1 (major histocompatibility complex, class II, DQ alpha 1): score 0.31; CTD; 1 papers
- CXCL8 (C-X-C motif chemokine ligand 8): score 0.31; CTD; 1 papers
- CRP (C-reactive protein): score 0.30; CTD; 1 papers
- IL10RA (interleukin 10 receptor subunit alpha): score 0.30; CTD; 1 papers
